Gene list: hsa-miR-19b
Species: Homo sapiens
Database: Harmonizome dataset TargetScan Predicted Nonconserved microRNA Targets
Link: http://www.targetscan.org/cgi-bin/targetscan/vert_70/targetscan.cgi?mirg=hsa-miR-19b
Set type: microRNA
Association: target gene-microRNA associations predicted using nonconserved miRNA seed sequences
Measurement: association by computational motif search

Genes (200):
PLPP5, EVC2, SMCHD1, IDNK, ZNF736, PSG6, WDR35, PRKN, PSG11, MFN1, IFI44L, LRP2BP, ABCC9, CYP2U1, CUX1, KRTAP19-3, RBKS, MTRR, WBP4, RPS4Y1, PSG2, IL26, MATN3, STEAP2, MEDAG,
UTS2, JRKL, PSG9, FHL5, HS3ST1, ACOX3, KRTAP3-1, MLYCD, HEMK2, FMR1, PPHLN1, STX18, OR12D3, SLC26A2, ZNF716, CARINH, ANKRD42, NAP1L2, MS4A10, ZC3HAV1L, IFITM10, MBD2, FN3KRP, ZNF721, KLHL15,
SPTSSB, CEACAM8, TRPM8, ALS2CL, SENP1, XG, SEMA4C, KCTD4, PSG1, TIMM29, NFYA, TSPAN12, HSPBAP1, C10orf71, MYO5B, PNP, CIMIP6, NME4, ZNF684, ABCA5, SLC4A7, PPIL1, CDC23, CDHR1, NCOA4,
STK32B, PTCD3, AQP5, BCL11A, FOXL2NB, ERI1, ADGRF1, TSEN34, KAT14, SNX3, CCPG1, STARD8, PFKM, CUL3, ARSD, PEX26, GOLGA6D, PHF11, SLC36A1, ABCC3, ALG1, KRTAP2-3, GOLGA6B, GOLGA6A, NDFIP1,
ZNF468, GRM1, MAP3K21, GOLGA6C, CGGBP1, GPR39, IFT81, TXK, KDELR3, RFTN1, IFNA2, ZNF718, MDFIC, TKTL2, COX8C, C2orf15, FKRP, CSF1, EDIL3, ABCD3, CPXM2, KCNK17, CLUL1, PDE4DIP, ZNF678,
TCF21, CNDP2, MYO9B, PCARE, DYNC1LI1, ATPAF1, KRCC1, TAF4B, ZPLD1, ATG5, ZNF81, RBFOX2, ABCB7, SLC34A1, PIGM, HABP2, MRPL35, SF3B3, SLC16A10, CDKL2, ARID2, METTL15, IL15, UPP2, SNX31,
PRUNE2, TRIM23, LIN52, SCN3A, UBA3, PCDH7, SYPL1, BRD9, GNA12, NSUN5, GNPTAB, EPS15, TRIM68, FBXO16, KRTAP26-1, NALF1, STC2, TSHR, ANKRD66, MAPKAP1, ATXN10, RASA1, SPRYD4, NANOS1, VPS35,
TRIM2, DUT, GABRR1, BTAF1, ZNF780A, ZNF74, ST7L, PRKRA, NIBAN3, HBS1L, ZNF320, MPP7, ZNF804A, ANGPT2, RBBP8, ZNF614, ECM2, DIPK2B, TLR5, TCL1B, RAD51B, PTGER2, ZNF680, MC2R, ACO1
